negative regulation of vascular associated smooth muscle cell migration (GO:1904753)
Mus musculus, miEAA, GO Annotations indirect mature

microRNAs (39):
mmu-miR-301b-3p mmu-miR-20a-5p mmu-miR-150-5p mmu-miR-466d-5p mmu-miR-103-3p mmu-miR-541-5p mmu-miR-19b-3p mmu-miR-758-3p mmu-miR-324-3p mmu-miR-15a-5p mmu-miR-9-5p mmu-miR-106b-5p mmu-miR-1192 mmu-miR-327 mmu-miR-31-5p mmu-miR-133a-3p mmu-miR-26a-5p mmu-miR-93-5p mmu-miR-149-5p mmu-miR-706 mmu-miR-466i-5p mmu-miR-181a-5p mmu-miR-466k mmu-miR-128-3p mmu-miR-34b-5p
mmu-miR-1a-3p mmu-miR-223-3p mmu-miR-5101 mmu-miR-155-5p mmu-miR-30e-5p mmu-miR-20b-5p mmu-miR-17-5p mmu-miR-495-3p mmu-miR-106a-5p mmu-miR-137-3p mmu-miR-466l-5p mmu-miR-124-3p mmu-miR-27b-3p mmu-miR-24-3p
